# reactivation

Organism: Homo sapiens
Source: Harmonizome dataset GeneRIF Biological Term Annotations
Set type: biological term
Association: gene-biological term associations from literature-supported statements describing functions of genes
Measurement: association by literature curation

Genes (153):
GSK3B, PRMT5, MAPK3, ETS1, CBX5, SP1, HIC1, IGFBP3, NPM1, PTGER3, DUSP1, TNFSF10, EGFR, PADI4, FPR2, MTOR, BCHE, CREB1, ZBTB18, TERT, PRKCD, RASSF1, IL6, CDK1, BIRC5,
MAP4K4, PYCARD, TNFSF9, KIT, UHRF1, DAND5, TLK2, PIM3, NFKB1, KIR2DS5, PIM1, ASCL2, HDAC4, MDM2, SHH, JDP2, IFNG, HEPACAM, SHOC2, IRF5, CRTC2, VHL, MAPK1, SUMO2, EIF2AK3,
CD34, SRSF1, CDK10, CD28, HGF, EGR1, RARB, GSTP1, CIP2A, IRF7, CSNK2B, NDRG1, AFP, CCNT1, SRCAP, MME, TGFBR2, POU2F1, ROCK1, H4C16, PRDX3, TOP1, HCFC1, ABCG2, POU5F1,
HSP90AA1, NOD2, PTEN, KDM4A, ICOS, HLA-DRB1, PDCD1, TLR4, KIR2DS4, TGFB1, AR, RBL2, ZEB1, ATM, FXN, MIR155, CCL2, STAT1, AKT1, YBX1, PDGFRB, FOXO3, SSRP1, HMGA2, POU2F2,
HSPA8, SUMO3, NR6A1, RUBCNL, YY1, GZMM, TP53, IL10, ADIPOQ, STAT3, ITPKC, BRAF, RB1, ZEB2, CDKN2A, SRC, SUPT16H, MIR1-1, RAF1, HLA-DQB1, ALK, KIR2DS2, PRF1, ESR1, MICA,
CXCL8, IKBKE, TNFRSF1A, NRAS, TP63, RECQL, WT1, MIR153-1, NFYA, DAPK1, PAX2, CRYAB, EPAS1, IRF1, CEBPA, CD40LG, GPT, FOXP3, MIR200A, TNF, PTPN11, SOX2, MAP3K1, BCL6, DOT1L,
IRF4, ZHX2, FGFR3
